# lipid carrier activity

Organism: Arabidopsis thaliana
Source: Gene Ontology annotations
Aspect: molecular function
Evidence codes: IBA biological aspect of ancestor; IEA electronic annotation; IGI genetic interaction; IMP mutant phenotype; ISS sequence or structural similarity

Directly binding to a specific lipid and delivering it either to an acceptor molecule or to a specific location.

Genes annotated directly (7):
- A7 (Bifunctional inhibitor/lipid-transfer protein/seed storage 2S albumin superfamily protein): enables, ISS PMID:9687065
- ABCI14 (trigalactosyldiacylglycerol 1): enables, IMP PMID:12743031
- ABCI15 (trigalactosyldiacylglycerol2): enables, IMP PMID:16818883; IBA
- AT1G27695 (glycine-rich protein): enables, IGI with ATS1 PMID:26410300; IBA
- AT1G42470 (Patched family protein): enables, IEA
- AT2G48130 (Bifunctional inhibitor/lipid-transfer protein/seed storage 2S albumin superfamily protein): enables, IMP PMID:30242928; IBA
- AT4G38350 (Patched family protein): enables, IEA

Genes annotated directly: enables, IBA (41):
AT4G22666, AT1G18280, AT5G13900, AT2G44300, AT4G22630, ABCA5, ABCA6, ABCA9, AT3G58550, AT3G22570, AT4G12360, ABCA4, AT1G73560, AT1G62790, AT3G22620, ABCA8, ABCA1, XYP1, AT5G09370, AT2G44290, EDA4, LTPG2, AT4G08670, AT1G36150, AT4G14815,
ABCA7, ABCA10, AT1G55260, ABCA11, AT1G73890, AT1G03103, AT3G22600, ABCA3, LTPG1, AT3G22580, ABCA2, ABCA12, AT1G73550, AT2G27130, AT1G05450, XYP2

Further genes annotated to more specific terms (47):
ABCI13, ACA.l, ACD11, ALA1, ALA2, ALA3, APG9, AT1G17500, AT1G19650, AT1G22180, AT1G26130, AT1G54280, AT1G55690, AT1G68710, AT1G72700, AT1G75170, AT1G75370, AT2G04940, AT2G16380, AT2G18180, AT2G21520, AT3G13900, AT3G24840, AT3G25610, AT3G27870,
AT3G50380, AT4G08690, AT4G17140, AT4G36640, AT4G39170, AT4G39670, AT5G05710, AT5G13070, AT5G24740, AT5G47510, AT5G56160, AT5G63060, COW1, GLTP1, GLTP2, GLTP3, KMS1, KMS2, PH1, SEC14, SFH12, SFH3

Identifier: GO:0005319
Parent terms: is a molecular carrier activity
Child terms with annotated genes: lipid transfer activity (31); intramembrane lipid carrier activity (16)
